MTRF1 (Homo sapiens): relations recorded in curated interaction databases

MTRF1 interacts with AARS2 (BioGRID) [PMID 32877691]; ABCB7 (BioGRID) [PMID 32877691]; ABHD18 (BioGRID) [PMID 33961781]; ACAD9 (BioGRID) [PMID 32877691]; ACAT1 (BioGRID) [PMID 32877691]; ACOT1 (BioGRID) [PMID 32877691]; ACOT2 (BioGRID) [PMID 32877691]; ACTA1 (BioGRID) [PMID 33961781]; AFG3L2 (BioGRID) [PMID 32877691]; AK4 (BioGRID) [PMID 32877691]; ALAS1 (BioGRID) [PMID 32877691]; ANGEL2 (BioGRID) [PMID 32877691]; ASB7 (BioGRID) [PMID 33961781]; ATF7IP (BioGRID) [PMID 33961781]; ATP5F1B (BioGRID) [PMID 32877691]; ATP5MF-PTCD1 (BioGRID) [PMID 32877691]; ATP5PB (BioGRID) [PMID 32877691]; ATP5PF (BioGRID) [PMID 32877691]; ATPAF1 (BioGRID) [PMID 32877691]; BCKDHA (BioGRID) [PMID 32877691]; BCS1L (BioGRID) [PMID 32877691]; BLK (BioGRID) [PMID 33961781]; C1orf21 (BioGRID) [PMID 33961781]; CADM4 (BioGRID) [PMID 33961781]; CARS2 (BioGRID) [PMID 32877691].
MTRF1 interacts with CENPV (BioGRID) [PMID 32877691]; CLPP (IntAct/BioGRID) [PMID 26058080, 31056398, 32628020, 32877691]; CLPX (BioGRID) [PMID 32877691]; COQ5 (BioGRID) [PMID 32877691]; COX5A (BioGRID) [PMID 32877691]; CS (BioGRID) [PMID 32877691]; DAP3 (BioGRID) [PMID 32877691]; DBT (BioGRID) [PMID 32877691, 33961781]; DHX30 (BioGRID) [PMID 32877691]; DLAT (BioGRID) [PMID 32877691]; DLST (BioGRID) [PMID 32877691]; DNAJC28 (BioGRID) [PMID 32877691]; ECHS1 (BioGRID) [PMID 32877691]; ECSIT (BioGRID) [PMID 32877691]; EIF2AK2 (BioGRID) [PMID 32877691]; ELAC2 (BioGRID) [PMID 32877691]; ERAL1 (BioGRID) [PMID 32877691]; ETFA (BioGRID) [PMID 32877691]; ETFB (BioGRID) [PMID 32877691]; FASTKD2 (BioGRID) [PMID 32877691]; FASTKD5 (BioGRID) [PMID 32877691]; FMC1 (BioGRID) [PMID 32877691, 33961781]; GADD45GIP1 (BioGRID) [PMID 32877691]; GATB (BioGRID) [PMID 32877691]; GATD3 (BioGRID) [PMID 32877691].
MTRF1 interacts with GCDH (BioGRID) [PMID 32877691]; GFM1 (BioGRID) [PMID 32877691]; GLS (BioGRID) [PMID 32877691]; GLUD1 (BioGRID) [PMID 32877691]; GRSF1 (BioGRID) [PMID 32877691]; GTPBP10 (BioGRID) [PMID 32877691]; GTPBP6 (BioGRID) [PMID 32877691]; GUF1 (BioGRID) [PMID 32877691]; HADHA (BioGRID) [PMID 32877691]; HARS2 (BioGRID) [PMID 32877691]; HINT2 (BioGRID) [PMID 32877691]; HNF4A (BIND) [PMID 14988562]; HNRNPAB (BioGRID) [PMID 32877691]; HNRNPDL (BioGRID) [PMID 32877691]; HNRNPL (BioGRID) [PMID 32877691]; HNRNPUL1 (BioGRID) [PMID 32877691]; HSDL2 (BioGRID) [PMID 32877691]; HSPE1 (BioGRID) [PMID 32877691]; IARS2 (BioGRID) [PMID 32877691]; KGD4 (BioGRID) [PMID 32877691]; KRT8 (IntAct/BioGRID) [PMID 30021884]; LARS2 (BioGRID) [PMID 32877691]; LETM1 (BioGRID) [PMID 32877691]; LRP2 (BioGRID) [PMID 32877691]; LRPPRC (BioGRID) [PMID 32877691].
MTRF1 interacts with LYPLA1 (BioGRID) [PMID 33961781]; LYRM2 (BioGRID) [PMID 32877691]; LYRM4 (BioGRID) [PMID 32877691]; MDH2 (BioGRID) [PMID 32877691]; ME2 (BioGRID) [PMID 32877691]; MEIS1 (BioGRID) [PMID 33961781]; MMAB (BioGRID) [PMID 32877691]; MOV10 (BioGRID) [PMID 22658674]; MRM3 (BioGRID) [PMID 32877691]; MRPL1 (BioGRID) [PMID 32877691]; MRPL10 (BioGRID) [PMID 32877691]; MRPL12 (BioGRID) [PMID 32877691]; MRPL13 (BioGRID) [PMID 32877691]; MRPL15 (BioGRID) [PMID 32877691]; MRPL16 (BioGRID) [PMID 32877691]; MRPL17 (BioGRID) [PMID 32877691]; MRPL18 (BioGRID) [PMID 32877691]; MRPL19 (BioGRID) [PMID 32877691]; MRPL2 (BioGRID) [PMID 32877691]; MRPL20 (BioGRID) [PMID 32877691]; MRPL21 (BioGRID) [PMID 32877691]; MRPL22 (BioGRID) [PMID 32877691]; MRPL23 (BioGRID) [PMID 32877691]; MRPL24 (BioGRID) [PMID 32877691]; MRPL27 (BioGRID) [PMID 32877691].
MTRF1 interacts with MRPL28 (BioGRID) [PMID 32877691]; MRPL3 (BioGRID) [PMID 32877691]; MRPL30 (BioGRID) [PMID 32877691]; MRPL35 (BioGRID) [PMID 32877691]; MRPL37 (BioGRID) [PMID 32877691]; MRPL38 (BioGRID) [PMID 32877691]; MRPL39 (BioGRID) [PMID 32877691]; MRPL4 (BioGRID) [PMID 32877691]; MRPL40 (BioGRID) [PMID 32877691]; MRPL41 (BioGRID) [PMID 32877691]; MRPL42 (BioGRID) [PMID 32877691]; MRPL43 (BioGRID) [PMID 32877691]; MRPL44 (BioGRID) [PMID 32877691]; MRPL45 (BioGRID) [PMID 32877691]; MRPL46 (BioGRID) [PMID 32877691]; MRPL47 (BioGRID) [PMID 32877691]; MRPL48 (BioGRID) [PMID 32877691]; MRPL49 (BioGRID) [PMID 32877691]; MRPL50 (BioGRID) [PMID 32877691]; MRPL51 (BioGRID) [PMID 32877691]; MRPL53 (BioGRID) [PMID 32877691]; MRPL55 (BioGRID) [PMID 32877691]; MRPL58 (BioGRID) [PMID 32877691]; MRPL9 (BioGRID) [PMID 32877691]; MRPS10 (BioGRID) [PMID 32877691].
MTRF1 interacts with MRPS11 (BioGRID) [PMID 32877691]; MRPS14 (BioGRID) [PMID 32877691]; MRPS16 (BioGRID) [PMID 32877691]; MRPS17 (BioGRID) [PMID 32877691]; MRPS18A (BioGRID) [PMID 32877691]; MRPS18B (BioGRID) [PMID 32877691]; MRPS18C (BioGRID) [PMID 32877691]; MRPS2 (BioGRID) [PMID 32877691]; MRPS22 (BioGRID) [PMID 32877691]; MRPS23 (BioGRID) [PMID 32877691]; MRPS24 (BioGRID) [PMID 32877691]; MRPS25 (BioGRID) [PMID 32877691]; MRPS26 (BioGRID) [PMID 32877691]; MRPS27 (BioGRID) [PMID 32877691]; MRPS28 (BioGRID) [PMID 32877691]; MRPS30 (BioGRID) [PMID 32877691]; MRPS31 (BioGRID) [PMID 32877691]; MRPS33 (BioGRID) [PMID 32877691]; MRPS34 (BioGRID) [PMID 32877691]; MRPS35 (BioGRID) [PMID 32877691]; MRPS5 (BioGRID) [PMID 32877691]; MRPS6 (BioGRID) [PMID 32877691]; MRPS7 (BioGRID) [PMID 32877691]; MRPS9 (BioGRID) [PMID 32877691]; MTERF3 (BioGRID) [PMID 32877691].
MTRF1 interacts with MTIF2 (BioGRID) [PMID 32877691]; MTMR2 (BioGRID) [PMID 33961781]; MTNAP1 (BioGRID) [PMID 32877691]; MTPAP (BioGRID) [PMID 32877691]; MTRF1L (BioGRID) [PMID 32877691]; MYC (IntAct) [PMID 21150319]; NDUFA12 (BioGRID) [PMID 32877691]; NDUFA2 (BioGRID) [PMID 32877691]; NDUFA5 (BioGRID) [PMID 32877691]; NDUFA6 (BioGRID) [PMID 32877691]; NDUFA7 (BioGRID) [PMID 32877691]; NDUFA9 (BioGRID) [PMID 32877691]; NDUFAF1 (BioGRID) [PMID 32877691]; NDUFAF2 (BioGRID) [PMID 32877691]; NDUFAF4 (BioGRID) [PMID 32877691]; NDUFAF5 (BioGRID) [PMID 32877691]; NDUFAF7 (BioGRID) [PMID 32877691]; NDUFS1 (BioGRID) [PMID 32877691]; NDUFS2 (BioGRID) [PMID 32877691]; NDUFS3 (BioGRID) [PMID 32877691]; NDUFS4 (BioGRID) [PMID 32877691]; NDUFS6 (BioGRID) [PMID 32877691]; NDUFS7 (BioGRID) [PMID 32877691]; NDUFS8 (BioGRID) [PMID 32877691]; NDUFV1 (BioGRID) [PMID 32877691].
MTRF1 interacts with NDUFV2 (BioGRID) [PMID 32877691]; NDUFV3 (BioGRID) [PMID 32877691]; NFS1 (BioGRID) [PMID 32877691]; NIPSNAP1 (BioGRID) [PMID 32877691]; NME4 (BioGRID) [PMID 32877691]; NNT (BioGRID) [PMID 32877691]; NOA1 (BioGRID) [PMID 32877691]; OGDH (BioGRID) [PMID 32877691]; PALB2 (BioGRID) [PMID 33961781]; PALM (BioGRID) [PMID 33961781]; PAM16 (BioGRID) [PMID 32877691]; PARK7 (BioGRID) [PMID 21097510]; PBX2 (BioGRID) [PMID 33961781]; PDE12 (BioGRID) [PMID 32877691]; PDHA1 (BioGRID) [PMID 32877691]; PDHB (BioGRID) [PMID 32877691]; PDHX (BioGRID) [PMID 32877691]; PDK3 (BioGRID) [PMID 32877691]; PDPR (BioGRID) [PMID 32877691]; PMPCA (BioGRID) [PMID 32877691]; PNPT1 (BioGRID) [PMID 32877691]; POLDIP2 (BioGRID) [PMID 32877691]; POLG (BioGRID) [PMID 32877691]; POLRMT (BioGRID) [PMID 32877691]; PPA2 (BioGRID) [PMID 32877691].
MTRF1 interacts with PPIF (BioGRID) [PMID 32877691]; PREPL (BioGRID) [PMID 32877691]; PRORP (BioGRID) [PMID 32877691]; PTCD3 (BioGRID) [PMID 32877691]; PYCR1 (BioGRID) [PMID 32877691]; PYCR2 (BioGRID) [PMID 32877691]; QRSL1 (BioGRID) [PMID 32877691]; RBMX (BioGRID) [PMID 32877691]; RHOB (BioGRID) [PMID 33961781]; RPS27A (BioGRID) [PMID 32877691]; RTN4IP1 (BioGRID) [PMID 32877691]; SDHAF3 (BioGRID) [PMID 32877691]; SHMT2 (BioGRID) [PMID 32877691]; SLC30A9 (BioGRID) [PMID 32877691]; SLIRP (BioGRID) [PMID 32877691]; STOML2 (BioGRID) [PMID 32877691]; SUCLA2 (BioGRID) [PMID 32877691]; SUPV3L1 (BioGRID) [PMID 32877691]; TACO1 (BioGRID) [PMID 32877691]; TAF1 (BIND) [PMID 12808131]; TEFM (BioGRID) [PMID 32877691]; TFAM (BioGRID) [PMID 32877691]; THEM4 (BioGRID) [PMID 32877691]; THG1L (BioGRID) [PMID 32877691]; TIMM44 (BioGRID) [PMID 32877691].
MTRF1 interacts with TOP3A (BioGRID) [PMID 32877691]; TP53 (BioGRID) [PMID 32807901]; TRMT10C (BioGRID) [PMID 32877691]; TRMT11 (BioGRID) [PMID 32877691]; TRMT5 (BioGRID) [PMID 32877691]; TRMT61B (BioGRID) [PMID 32877691]; TRUB2 (BioGRID) [PMID 32877691]; TSFM (BioGRID) [PMID 32877691]; TWNK (BioGRID) [PMID 32877691]; TYW3 (BioGRID) [PMID 33961781]; VAMP3 (BioGRID) [PMID 33961781]; VARS2 (BioGRID) [PMID 32877691]; VWA8 (BioGRID) [PMID 32877691]; XRCC4 (BioGRID) [PMID 33961781]; YES1 (BioGRID) [PMID 33961781].